Gene list: PMC3500769-srep00875-s3.xls-MYC-Time 0 MYC
Species: Homo sapiens
Database: Enrichr library Rummagene transcription factors
Study: PMC3500769
Set type: gene sets mined from supplementary tables of open-access papers
Resource: https://rummagene.com/

Genes (79):
AMHR2, AMPD1, AP4B1, APPBP2, ARFGEF2, ATP1A1, BCAS1, BCAS2, BCAS3, BMP7, BRIP1, CA4, CASQ2, CHCT1, CSAD, CSDE1, CTCFL, CYP24A1, DENND2C, DOK5, EYA2, FOXA1, GALC, HEATR6, HYDIN,
INTS2, KCNK13, LEO1, MC3R, MYO5A, NCOA3, NHLH2, NPEPL1, NTNG1, OLFML3, PARD6B, PCK1, PDE4DIP, PECAM1, PFDN4, PMEPA1, PPM1D, PPM1E, PREX1, PRKAB2, PRMT6, PTPN22, PTPRT, RAB22A, RAD51C,
RIPOR3, RPS6KB1, RSBN1, RTEL1, SEL1L, SLC22A15, SLC25A24, SLC27A2, SPO11, STX16, SULF2, SYCP1, SYT6, TBX2, TBX4, TEX14, TRIM33, TRIM37, TSHB, TUBD1, USP32, USP6, VAPB, VAV3, VMP1,
WDR72, ZBP1, ZMYND8, ZNF217
